microRNA set: RP11-538I12.2
Species: Homo sapiens
Database: miEAA, NPInter precursor

microRNAs (1):
- hsa-mir-411
